# hsa-miR-620

Organism: Homo sapiens
Source: Harmonizome dataset TargetScan Predicted Nonconserved microRNA Targets
Set type: microRNA
Association: target gene-microRNA associations predicted using nonconserved miRNA seed sequences
Measurement: association by computational motif search

microRNA 620. microRNAs (miRNAs) are short (20-24 nt) non-coding RNAs that are involved in post-transcriptional regulation of gene expression in multicellular organisms by affecting both the stability and translation of mRNAs. miRNAs are transcribed by RNA polymerase II as part of capped and polyadenylated primary transcripts (pri-miRNAs) that can be either protein-coding or non-coding. The primary transcript is cleaved by the Drosha ribonuclease III enzyme to produce an approximately 70-nt stem-loop precursor miRNA (pre-miRNA), which is further cleaved by the cytoplasmic Dicer ribonuclease to generate the mature miRNA and antisense miRNA star (miRNA*) products. The mature miRNA is incorporated into a RNA-induced silencing complex (RISC), which recognizes target mRNAs through imperfect base pairing with the miRNA and most commonly results in translational inhibition or destabilization of the target mRNA. The RefSeq represents the predicted microRNA stem-loop. [provided by RefSeq, Sep 2009] (NCBI Entrez Gene Database, 693205)

Genes (510):
ENTPD3, TMEM167A, PRSS37, TJP1, SLC39A8, SKIC3, TMEM43, ANGPTL7, GPC5, CATSPERE, TBC1D26, UNC45B, IRF8, MTFR1, CNOT7, PDZD2, LYSMD3, CBLIF, OPN5, DCPS, C15orf40, POLI, KRT37, TESC, LIN9,
C1orf174, UTP23, LAMB4, KLHDC3, ILF2, TRNAU1AP, TMEM183A, TUBB, TMEM183BP, CCDC74A, GLIPR1L2, HLA-DQA1, TET3, COPS4, CCDC74B, SRD5A3, PCLO, ADSS1, ATRX, HLA-DOB, RFC5, PWWP3B, UBAP2, C6orf15, HMGCS1,
ADAM10, SMNDC1, ZNF286A, LITAF, WBP2NL, ATP10D, NLGN4Y, IRF2BP2, PATE2, C9orf40, DNAAF3, PABIR3, STK33, SLC25A38, OR7D2, HEXA, ZNF286B, CYP4F11, MKX, CNDP1, EPPIN, COL22A1, KIF1B, UBE2B, SMCO4,
DGKE, STOML3, HMGCS2, MIA3, PABPC4, SPOPL, NLRX1, RNF39, ZNF22-AS1, HLTF, DOP1B, GRHL2, PIKFYVE, LOC100130705, ETV7, TCF20, ARNT, PPM1K, GCFC2, SMIM19, GATAD1, MSR1, PPIL4, FUBP3, RNF168,
AKAIN1, PTPN18, SPECC1, CIRSR, AQP11, ZNF567, XKR9, NOL6, SUFU, HECW2, CCDC121, SYNPO2L, BORCS7, ZNF665, ERP27, MPP7, HAS1, ZFP30, CNDP2, STX11, DDI1, SHISA3, THRB, TCAIM, ENTREP2,
MYL9, RGS7, TMEM242, DDX10, ADAM19, ARLN, F13A1, LMTK2, FCGR1A, NSF, JAK2, KLHL42, FXN, RABIF, CREG2, KLRF1, TMEM141, CBFB, RAB3D, LSM8, ZNF548, B3GALT2, F8, ATP6V1G2, ARHGEF2,
RUBCN, FBXW10B, GPR183, UNC5CL, SET, TOP2A, TMLHE, WDR36, DYNLT5, DCAF10, LYSMD1, CDK17, GPATCH8, CCDC144NL, BCDIN3D, ASPH, CXCR6, SIK3, BBOX1, DAZ3, PLA2G4D, DAZ2, DAZ1, CCSER2, ATP12A,
SLC25A43, DAZ4, SH3BGRL2, RBMXL3, ZBTB6, HLA-DQA2, C20orf202, LRRN2, DNER, SULT2A1, NUP98, SETDB1, GCN1, PRDM16, SMLR1, ACAD10, DDX23, SPAG1, DAZL, TNFSF13B, CD1C, DENND2C, RBBP9, ALG2, VBP1,
RAP2B, CD96, FBXO42, PTGFR, FOXQ1, OTUD7B, ANKRD34B, HEG1, LHX2, CCR1, UCK2, FABP5, FAM180A, MBNL2, RNF6, CACTIN, GLRA3, BMP8B, MMD2, VIT, LGSN, CNP, SMCHD1, FYB1, TNPO1,
ZNF251, ERBB4, PLK3, CACNB4, ZNF705A, KRTAP4-11, CCDC125, CEP164, DCTD, GPR4, UBASH3B, FAHD1, IST1, ZNF541, PCYOX1L, PDGFC, SPINK8, DBX2, PLCL2, SVBP, PSMD1, N4BP2L1, FAM149A, MKRN2, FGF1,
HEPHL1, DNAJC11, HSPA13, COX18, VPS13C, ZNF652, PELO, STARD13, GLOD5, COLQ, EIF3I, ZNF621, JDP2, ZC3H12D, OR51E1, RNF38, MTG1, PKD2, GIT2, RBMXL1, NIT2, SESN1, RND3, NUBPL, SMARCA5,
SH3PXD2A, SPATA22, ANKS4B, LCORL, ASB10, BEX4, MS4A3, PNMA2, DEFA5, SLC30A5, EPB41L4B, CERS3, RCL1, LCT, GXYLT1, CD1A, SDF2, SRP72, HECW1, EARS2, ZNF705D, TCOF1, SNX16, ZNF470, RAB29,
SPAG5, DSC2, COPZ1, CAPZA1, RMDN1, TXNDC17, ZNF841, NFIA, ANGPTL2, MCHR1, C6, PCSK6, DIPK1A, ACTR3, MON2, POLR1G, NOL10, CCDC117, GREM2, DYNAP, YWHAQ, COG5, ZNF571, ZNF281, LRRC1,
ERICH3, FAM222B, OAS2, SH2D4B, XAGE2, ENPP5, CCR7, KLHL4, KRTAP22-2, SLC17A8, NCOA5, NDUFAF5, NEUROD4, MPHOSPH9, MAPK10, SH3RF3, IRX5, RAB8A, NDUFB3, ZNF616, PSMB2, PAIP2, XPO4, MYO1B, EMB,
AHI1, FAM149B1, VSTM4, PPM1D, RETREG2, B3GALNT1, APOC4, ZIC5, RNF4, ABCD4, TLCD5, ZNF555, CRIP3, QTMAN, PHF8, STAC, MED21, EPHB1, ARMC3, ALDH8A1, PDE4C, DCHS2, ABHD17B, ECPAS, ZNF561,
RNF122, ZNF75A, NXPH1, ABHD5, NDUFB5, RBPMS, CXCL8, ELL, PBOV1, MUC4, TMEM236, TADA3, IQSEC1, STEAP2, HPS1, ISOC1, GPRC5B, PLS3, PRSS16, CENPM, S1PR3, CCNP, CRIPTO, LSM3, ECHDC3,
TANGO6, ZNF687, HMGCL, RABL3, HSPB7, POU2F3, CLVS1, LINC03124, CDRT15P3, ZNF473, LSG1, ERP44, PLN, ST18, RBM26, TMEM87A, LGI1, CRYZ, TRIM40, ZBTB8B, LYZ, KHDRBS3, THSD7A, CLEC5A, CEP162,
PLCD4, PCDH11X, BMP2, ZNF385D, MTRNR2L7, AP5M1, TYW3, PLOD2, MILR1, BTN2A1, ESS2, CDH3, CLEC12B, INHBC, GOLGA1, COL4A1, GJA3, DEGS1, AKTIP, MMD, AGR2, FABP2, IREB2, OLFM3, RO60,
HSPE1, NRSN1, ACBD3, FAM114A2, BRWD3, SKAP2, GALNT1, EMCN, PSAPL1, ZNF397, PDE1C, HTN1, NAMPT, ZNF148, RAB11FIP1, PITPNM2, MSANTD3, HTN3, PDE12, ZNF518A, PITPNC1, MASP1, CCDC191, NFIB, PNRC2,
ELOVL6, PTPN7, ANAPC13, HMG20A, SPN, CARNMT1, MED23, SUGCT, SLFN5, FLRT3, PMF1, ATP13A3, LRBA, MRPL34, CHRAC1, GFOD1, LRP6, FOXM1, NBN, IAPP, EGR1, COL10A1, ST8SIA3, PCDH11Y, SP100,
MFSD8, FANCD2, IL17RD, DLX3, CACNA1S, TBX15, SMC5, WDR44, RNASE11, TMEM268

Link: http://www.targetscan.org/cgi-bin/targetscan/vert_70/targetscan.cgi?mirg=hsa-miR-620
